MedullaOblongata
Homo sapiens, Harmonizome dataset BioGPS Human Cell Type and Tissue Gene Expression Profiles

The part of the vertebrate brain that is continuous posteriorly with the spinal cord and that contains the centers controlling involuntary vital functions. (BRENDA Tissue and Enzyme Source Ontology, BTO_0000041)

Set type: cell type or tissue
Association: gene-cell type or tissue associations by differential expression of gene across cell types and tissues
Measurement: gene expression by microarray

High expression (580):
OR1A2, CHST5, EIF4E3, NEURL1, MUL1, YAE1, OPCML, NDST3, CADPS, RCAN2, SMAD5-AS1, ZNF280C, NRGN, ZNF117, DIPK1A, DGKI, MAGI1, CNTN2, HPCA, GPR88, ANO3, SLFN12, GPR22, PITPNM3, IPO8,
OPA1, DLGAP2, NALF1, SCN1A, PLXNB3, RAPGEF5, APLP1, SV2C, ARPP21, CRLF2, LGALS14, OSBPL6, TRIM44, KCNC4, ZNF606, SAGE1, ARSF, RBFOX1, KCNJ6, LDB2, AKAP6, JAKMIP2, PTPRD, GPR12, OR1J1,
ZNF208, NTRK3, ATP1A3, TRNT1, NDFIP2, CADM2, PLCB1, KLHL29, OR1L1, RPS6KA4, EDIL3, HIPK2, MBP, WDFY3, GRM3, ANK3, RGS9, SSX2IP, TAC1, MCTP1, FERRY3, OSBPL1A, GLMN, ARC, KIF5A,
SCRT1, PDE1B, DIO3, GRIN1, PPP1R16B, PLP1, ADAP1, TNR, FBXW11, SACS, STMN1, PIEZO2, OR2AT4, IL1RAPL1, CERCAM, PNMA2, FKBP8, CIMAP2, SOX21, OLIG1, DPF1, GOLGA7, KCNH1, SNAPC3, KIAA0930,
PPP3CA, GPR21, KCNAB1, MRTFA, SECISBP2L, PPP1R1B, ZFYVE9, FBXL18, SEPTIN7, PDE10A, LOC51145, GARNL3, MAG, CLDND1, TAGLN3, ELAVL4, RNMT, NANP, MOBP, KCNJ9, EGR4, ARNT2, QDPR, RBPJL, R3HDM1,
OMG, TRIM2, STXBP5L, SHTN1, MAST3, NACAD, CYP46A1, PLB1, LRFN1, TULP4, CHN1, CAP2, ZNF365, STS, MACIR, SPTBN1, LRRC8B, GPRC5B, NOCT, GABRB1, NBEA, ADORA1, GPRASP3, LAIR2, NCDN,
GRIN2A, RYR2, SLC17A4, LANCL1, GABRG2, DGCR5, CLCN4, SIRT2, ZDHHC9, CDK5, ATP2B1, SIPA1L1, DGKB, MPRIP, EGR3, ARPP19, MGAT5B, SLC28A2, NEUROD6, ENTPD3, SPACA1, CACNB1, PAAF1, SRGAP3, MBNL2,
TYRO3, CBX8, NEUROD4, LGALS13, TGM5, TP73, NCKIPSD, SLC1A2, CCN4, PRRG1, ZMYM1, HDAC9, GPR158, CLCN1, NCAM1, ZFP1, ZNF440, OPRPN, SEPTIN4, NUDCD3, RAP1GAP, SPATA6L, FSTL4, PKNOX2, ARHGAP32,
EPHB6, KLHL2, PPP1R26, HLF, ERMN, CLSTN3, OCIAD1, GABRA1, COCH, DIP2B, DLG1, DCTN1, SMR3A, MGC12488, MYRF, FEZ1, SSBP3, COL9A2, CNP, SCAMP5, NCEH1, RCAN1, RPH3A, MAP1A, MAPRE2,
FBXW7, CPNE4, IL1RAPL2, CCNT1, NCS1, PRR7, DNAJC5G, KCNC1, FBXL2, COBL, MTURN, CAMK2B, ARAP2, AAK1, CYP26A1, EIF4A2, KIAA1614, LAMP5, NKRF, HTR2C, ENSA, IFNB1, PCDH9, PCNX2, KALRN,
INPP5F, VSNL1, GABRA2, CLEC1A, WNT2, CHST10, CAMSAP2, HHATL, FKTN, ATP9A, MS4A12, CNDP1, CFL2, ROCK2, ZMAT3, SCGB1D2, POU3F1, FGF19, VAMP1, GAD2, ZNF542P, OR52H1, SNX27, DOCK4, TTYH2,
GUCY1A1, COX4I1, PDE8B, INA, CCK, CORO2B, TSPYL1, ARHGAP21, PKP4, PTPRT, COL4A5, ART1, WDR47, CACNB4, ABCA2, PURA, GCM1, MCF2L, SCG5, DOCK3, RMDN3, CELSR2, ZNF664, DPP6, KRTAP1-1,
ATRNL1, NEK11, FMNL2, POGK, PHACTR1, ECPAS, MAP3K12, KIF5C, SLCO1C1, RAB40B, MAP6D1, GPR180, MAPRE3, RUSC1, KNDC1, SLC68A1, MTMR9, PCP4, PTCD2, ULK2, PRKACB, AMPH, SEC14L5, SRGAP1, ATXN7L3,
MOSPD2, ATP6V1E1, GLS, DDN, CLCA4, EPS15, NAP1L3, ZKSCAN3, STAU2, MT3, RGS7, TENM2, SYT2, KLHL3, FAIM2, SLC12A5, STAC, C1QL2, GABRD, ADGRL3, LPAR1, NSG2, TBR1, TDRKH, RNF208,
PGBD5, APOL6, GNMT, CDK18, LILRP2, KCNJ3, ENOPH1, TSPOAP1, NARS1, KCNB1, TRIM11, PI4KA, ARHGEF2, SHROOM2, CAMK1G, LMAN1, BHMT, EXTL3, SCN1B, MIR9-1HG, CADPS2, OPALIN, SOX10, TSPAN7, CCKBR,
RNF32-DT, PNPLA4, LZTS3, DNAJC6, SCOC, GRM5, PNPLA8, KIAA1217, MKKS, MYT1L, PRKAR1B, ERBB3, SPTBN4, CNTNAP1, CLASP1, PRKCB, ANLN, CLTC, SGCG, HAPLN2, TF, SULT4A1, NPHS2, PIN1, NPAS2,
RNF144A, PENK, SPAG9, AGAP1, LGI3, ROGDI, TNFSF4, AASDHPPT, ZNF354A, KLHL26, SPEF1, CCDC25, SERINC3, SIK3, PCSK1, SLC44A1, TESPA1, DYNC1LI2, ITPR1, SNIP1, EPHA6, ELMO1, ZMAT4, PLLP, CPEB1,
PAK3, ST3GAL5, RGS4, MOG, ATP8A1, CYP2A6, GNAL, GFRA2, HERC1, PACSIN3, PTK2, RND1, ENPP2, DOCK1, USP19, MDH1, CHD5, ITPK1, ARHGEF4, ADAD1, NSF, TAC3, BCAN, NAT2, CRYZL1,
ENOX1, NOX5, PRDM1, RTN4, MAL2, ABCC6, DPYS, CAMTA2, PIP4K2A, PALM, GLI1, PPP2R2C, ASIC1, ENC1, CRTC1, KIF3C, SEC61A2, SEMA6D, PSD3, EPB41L4A, PCDH8, TKTL1, THAP10, RASL10A, TMT1B,
HTR2A, FCGR3B, UNC79, NSMF, KLC2, NLGN4X, TUBG2, FAM168B, HIF3A, DCLK1, CAPN3, RAB15, KCNJ1, UBA5, CNNM1, DYNC1I2, GPR6, FXR2, CA5B, BSN, FXYD7, WIPF2, WASF1, COLGALT2, LIMCH1,
RIBC2, PEG3, OR2F1, ATP8A2, ADCY1, MUM1, DKK1, CDC42BPA, NDRG4, SH3GL3, NCAN, FICD, MS4A5, NR5A1, GPM6B, TDO2, TMEM183A, MINK1, FBXO45, TRIM37, DCAF16, CBX6, EXOSC1, CHGA, PPIA,
ATXN1, SIRPB1, SUOX, INPP5A, MRTFB, NRXN3, PUS7L, PHYHIP, IL5, RETREG1, MEIS2, NOVA1, GFOD2, PIK3C2B, LOC100507397, SLC25A14, SULT2B1, ANKRD28, PCBP4, FIG4, FOLH1, OLFM1, GNG7, TOM1L2, TBC1D12,
ABR, NRN1, CAMKK2, PRRG2, WSB2, R3HDM2, TYW1, SPTBN2, NGRN, CISD1, DAAM2, SCG2, NME5, ADAM23, SLC41A3, CDKL3, MATR3, ZNF609, SYT1, EYA4, PSG5, CX3CL1, THY1, BAAT, VSTM2L,
MEG3, CSPG5, RTN3, BEX5, COXFA4

Low expression (416):
INSL6, DNASE1, GPR39, BANP, PPY, LORICRIN, GFUS, TOR3A, ELSPBP1, POU2AF1, PANX1, TOR1B, POLD1, RRN3, MTMR12, MEX3C, PELO, LDAF1, THAP7, VEGFD, CHMP1A, DPM3, VILL, DNAJB6, GDF15,
SLAMF1, DDOST, IFNA14, MMP15, UNG, SLC7A7, DNASE2B, GEMIN4, ERP29, GMEB2, SF3A3, AFG2B, DGCR8, RFXANK, SRF, MANF, ARFGAP3, MOB1A, IDUA, CUL7, RIPK4, KIF25, MAGEA1, EVC, RDH14,
LY6G6D, MCFD2, CUL4A, HAT1, NCR3, TRIT1, BRI3, WDR1, WHR1, AIRE, BIRC7, SLC9A8, PDIA4, MRM2, RNF40, KCTD5, BTG1, RAB38, ZNF394, SLC6A5, YBX1, RPL8, KCNE5, RPS2, POLR2L,
DDX19A, MRPL39, COA4, PAEP, TENT4A, NPL, RPLP0, SERHL2, NAT8B, KRT36, ALX4, AMH, CETP, MRPL13, GCN1, ECI1, RBM34, SLC25A1, PGGHG, WWP2, LYRM1, PSME2, ATP12A, TTF2, KREMEN2,
SHC1, NFATC2IP, TMEM248, MAN2B1, OR10C1, CC2D1A, DYNLT1, EIF3M, PPBPP2, DUSP21, CNIH4, NOP53, TXNRD1, EWSR1, HERPUD1, CD2AP, THADA, TESMIN, TNFRSF1A, RPS8, TAAR2, PDIA3, CFI, RNF170, SEC61B,
AVP, KRT8, MTNR1B, SMARCAL1, IL9, GJA4, POM121L2, DSPP, RPLP2, ATRAID, CYP2F1, CRYBA2, GRN, ATP11B, EIF3D, UMPS, CCR9, FOXB1, SLC61A1, EHD1, F10, RPS27L, ZNF688, UBXN1, UBQLN3,
HLA-G, ZFAND6, GUCA1B, HNRNPD, RBM3, RBL2, TFAM, CASP6, FLII, HLA-C, HLA-A, TBC1D2B, IL2RB, SMU1, NOB1, MUS81, PARVB, YBX3, TRIM5, FAAP24, LSM5, ANKMY1, TRAIP, MRPL53, ZNF136,
IREB2, KRT33A, ORM1, SEC61G, RXFP3, MRPL9, POLE2, SNRPF, RPL13, EXOSC7, MUC4, HLA-DPB1, RXYLT1, CDKL5, CCS, HIC2, ZNF217, SNX11, ODR4, OR1F1, DTWD1, MAN1B1, SMTN, CSRNP1, SLC66A3,
EEF1B2, SNRPA, SNRPE, EZH2, RGS10, IRAK1, POLR3C, LYZL6, IMPACT, TSPAN4, KDM6B, CLPX, RACK1, MC4R, APAF1, EIF3F, EIF4A3, RPS29, RCBTB2, CLIC1, HINFP, STAG1, COIL, KDM4D, CHMP6,
HLA-B, PLK4, WAPL, DGKQ, GPC3, TARBP2, CDK13, F7, SND1, PEX7, HYAL2, POLD2, HTATIP2, EIF3G, POLE3, MAF, MKS1, OSGEPL1, TMED2, MAPK1IP1L, FLT3LG, SLC22A5, WRNIP1, MFAP2, GDF9,
NTAN1, RPL12, DDIT4, CHPF2, DKC1, TPM2, ENO3, TRAV8-3, SLC25A24, DLL3, ADRM1, HCN4, HOXA7, FBLN2, OR2B2, TAS2R13, N4BP1, PPP4R1, STAM2, H2BC9, IFNG, BCL2L1, PEX1, EFHC1, CD302,
TMBIM4, SEC11A, LAPTM4A, NKG7, OIP5, RWDD3, KLHL36, SOX12, IFITM3, TMED9, TAS2R3, SLC15A4, RPL27A, NPPC, RPS15A, STT3B, GIMAP6, DERL1, ELMO3, RPL23, SS18, HLA-F, EYA3, RETN, PLSCR1,
SDF4, COX17, APBA3, MORC4, TAF4, ERGIC3, ADK, SNRPG, DNAAF2, ARAP1, LCN1, PTBP1, IFNA17, VIM, ESM1, KRT13, LIM2, EPB41L4A-AS1, GTF3C3, ZDHHC6, SOWAHC, CHEK2, STAG3L1, PHF7, TXLNG,
IL36G, MTNAP1, TRAM1, TRAF7, PMF1, SMURF2, JADE3, ZNF764, MKNK2, EIF6, PHF10, TAF1A, ETFA, ADCY7, RAC2, MYBPC2, MXD1, MBNL3, GOLPH3, GJB5, TREX2, CDC20, CORIN, DEFB1, P3H1,
BACE2, PRKD2, CNOT8, HMG20A, NMBR, THOC7, CDYL, BCKDK, MYL12B, CRNN, RPS17, GNG5, EED, CHIC2, ZFP36L1, ANKRD40, TGFBR1, CTAGE1, LILRB5, TAGLN2, MORC2, HDLBP, NGLY1, ANKLE2, CBFA2T3,
TUBGCP3, CD7, RPN2, HLA-DOA, DERL2, APOL3, SHMT1, KRT18, MOGS, P4HB, GABPB1, MED14, SLC25A38, PAGR1, PTGDR2, BNIP2, MICA, COLQ, TUFM, MAGOH, PRELID1, LSM14A, MGST2, RPS14P3, PTTG2,
CYTL1, SUGP1, RPS6KA3, RPL7A, MAP3K6, NANS, PROZ, IKBKB, ARHGAP19, LAMTOR2, NUCB2, LYRM4, ANAPC10, LAIR1, DPEP2, FZD2
